ZNF586 (zinc finger protein 586)
Homo sapiens, ChEA3 tissue library, heart

Content: genes co-expressed with the factor in samples of this tissue

Co-expressed genes (300):
CDKL1, ZSCAN23, H2BC6, RP11-701H24.9, H2BC15, CATIP, MTHFD2P1, TUBA5P, RFESD, SLC9B1, SEPTIN7P9, PABIR3, ARHGAP11B, CHUK, H2BC8, UBAP2, PCNX2, CEP83, IHO1, CTC-454I21.3, AC004980.7, CSKMT, UST, DBP, EIF4A2,
TAF1L, ABCB5, H2BP2, COG8, PUS1, ADRB2, AC104389.1, GBP1P1, SFXN5, MRPL37P1, HMGN1P14, RBMX, SMIM11B, RANBP1, CTD-2554C21.1, TRAF6, MS4A10, CCDC90B, RP11-358L22.2, CCT6B, ZNF599, PMS2P7, H2BC7, SEMA4A, RP11-211G3.2,
PPM1N, PMS2P2, NEK8, RNF43, AGTR2, SDR42E2, HELZ2, RP11-460G11.2, AC004386.4, H3C10, LNP1, GPR21, YPEL4, CCDC142, RP11-154D6.2, NUDT13, CTC-325H20.7, PXT1, SNHG33, CHST5, ZNF547, RP11-478C6.1, SEPTIN1, RP11-618P17.4, AC074367.1,
UBTFL11, SLC16A14, CCDC127, RP11-705C15.2, C12orf57, SETP5, SCUBE2, ETV2, RPS2P45, TTC39C, H2BC12L, ST20-MTHFS, RP11-540D14.8, P2RY13, ZNF324B, CTD-2006C1.13, MTND5P12, NOP58, RP11-628J14.1, GDPGP1, RPL7AP64, H4C16, BLTP3A, KLHL35, QRICH1,
ZNF44, ZBED8, METTL14, MTMR12, CNR2, ARIH2OS, LINC03042, DNAJB5P1, SHF, MINDY4, RP11-43P5.1, TRO, METTL15, PAPOLG, PMS2CL, MFSD8, RPL7P9, PLAG1, B9D1, TTC33, ZNF487, H3C6, GRAMD4P3, CCDC134, EFR3B,
CYB5D2, AD000671.6, CTD-2192J16.24, RP11-578F21.6, RBM14-RBM4, ZNF638, ACKR2, CH17-270A2.2, IL32, ZNF543, MRPL55, DKC1, CD3G, ZNF429, CMB9-22P13.1, SCRT1, MISP, ZNF790, FRS2, IL5RA, RP11-475E11.9, ANKRD34A, ZNF333, ZNF570, H4C15,
NAF1, AHSP, HIGD2B, DDX39B, SLC35G6, HSD17B7, FAM13A, MAGED4, SNHG32, TMEM45B, TNFSF9, H4C11, ZNF595, ACTL10, RP11-354K4.1, C2, GPR85, ZNF721, IP6K2, LEKR1, CHST8, DAAM1, RETN, NAP1L5, H4C9,
SLU7, EIF1AX, CLDND2, CTD-2370N5.3, DNAI7, ZNF628, RHOXF2B, ANKS4B, FAM110B, H3C8, IL23A, DNAJB12, AC003002.6, PPM1D, SI, HES1, WBP1, SLC60A2P1, KLHL11, C19orf48P, CCAR1, C2CD4B, H2BC5, EP400P1, ODAD1,
RP11-119H12.3, KRABD5, SCAND2P, SLC23A1, PMS2P1, RASGEF1B, ASXL2, EMX2, IGKV3D-15, WDR74, ZNF791, TENT4A, ZNF81, GDF9, RP5-1049N15.2, CTD-3105H18.16, MALRD1, C17orf67, CRPPA, LPXN, CA6, RP11-572F4.1, ZFAND1, RAD51AP2, UBTFL9,
CDNF, TNFSF13B, ZC2HC1C, EPB42, NCAPD3, CIMIP6, ASCC1, RP11-767L7.1, RP11-1023L17.1, H2AC17, PTPRR, HNRNPA1P12, SPATA1, RP3-449O17.1, BCDIN3D, EFCAB13, SUMO2P17, TPTE2P5, DMAC2L, C10orf62, RP11-93O17.2, MIA2, NSUN4, DPF3, RP11-114H7.1,
NDUFS7, PROCA1, H2BC21, TAFA2, ZNF781, HSD17B7P2, MORC3, RTL1, U91328.2, ZNF141, RP11-455G16.1, AC003682.17, RICTOR, PIGR, ZNF79, DENND6A, RCC1, TRMT10A, RP11-665C16.1, ELL2P1, GSTCD, RP11-677N16.1, ZNF235, THAP9, EDRF1,
LPAR6, CCNB3, CUL9, CD69, RPL14P1, TBC1D23, SLC13A4, ZNF716, MRPS28, SDS, ABCG5, CTD-2265D6.2, H2BC27P, PRDX3P4, HDX, PSG2, RP11-102M11.1, LRRC37A5P, DPH6, FDXACB1, ACSM1, ATP8B4, SKIDA1, DNAJC17, PPP1R3E
